Organism: Homo sapiens
Source: Enrichr library Rummagene transcription factors
Set type: gene sets mined from supplementary tables of open-access papers
Resource: https://rummagene.com/

Genes (42):
ATF7, ATF7IP, ATF7IP2, ATG10, ATG12, ATG13, ATG14, ATG16L1, ATG16L2, ATG2A, ATG2B, ATG3, ATG4A, ATG4B, ATG4C, ATG4D, ATG5, ATG7, ATG9A, ATG9B, ATIC, ATL1, ATL2, ATL3, ATM,
ATMIN, ATN1, ATOH1, ATOH7, ATOH8, ATOX1, ATP10A, ATP10B, ATP10D, ATP11A, ATP11B, ATP11C, ATP12A, ATP13A1, ATP13A2, ATP13A3, PGGHG

Gene list: PMC10247733-41408 2023 863 MOESM2 ESM.pdf-31-ATF6B ATF6B
Study: PMC10247733
